Organism: Xenopus laevis
Source: Gene Ontology annotations
Aspect: biological process
Evidence codes: IEA electronic annotation

Genes annotated directly (3):
- sec23b.L (Sec23 homolog B, COPII coat complex component L homeolog): acts upstream of or within, IEA
- sec23a.S (Sec23 homolog A, COPII coat complex component S homeolog): acts upstream of or within, IEA
- sec23a.L (Sec23 homolog A, COPII coat complex component L homeolog): acts upstream of or within, IEA

Further genes annotated to more specific terms (7):
- tfg.S (trafficking from ER to golgi regulator S homeolog)
- tfg.L (trafficking from ER to golgi regulator L homeolog)
- cul3.S (cullin 3 S homeolog)
- pef1.L (penta-EF-hand domain containing 1 L homeolog)
- scap.S (SREBF chaperone S homeolog)
- klhl12.L (kelch like family member 12 L homeolog)
- cul3.L (cullin 3 L homeolog)

GO term: COPII-coated vesicle budding
The evagination of an endoplasmic reticulum membrane, resulting in formation of a COPII-coated vesicle.
Identifier: GO:0090114
Parent terms: is a vesicle budding from membrane; part of endoplasmic reticulum to Golgi vesicle-mediated transport
Child terms with annotated genes: COPII vesicle coat assembly (6); COPII-coated vesicle cargo loading (1)
